# CTB-50L17.5

Organism: Homo sapiens
Source: miEAA, NPInter mature

microRNAs (4):
hsa-miR-1306-3p hsa-miR-370-3p hsa-miR-490-3p hsa-miR-6893-3p
